Organism: Macaca mulatta
Source: Gene Ontology annotations
Aspect: biological process
Evidence codes: IBA biological aspect of ancestor; IEA electronic annotation

Genes annotated directly (1):
- DAO (D-amino acid oxidase): involved in, IBA; IEA

Genes annotated directly: involved in, IEA (4):
- LOC114670386 (proline dehydrogenase 1, mitochondrial)
- ALDH4A1 (aldehyde dehydrogenase 4 family member A1)
- PRODH (proline dehydrogenase 1)
- PRODH2 (proline dehydrogenase 2)

GO term: L-proline catabolic process
The chemical reactions and pathways resulting in the breakdown of L-proline.
Identifier: GO:0006562
Synonyms: proline breakdown; proline catabolism; proline degradation
Parent terms: is a L-proline metabolic process; is a amino acid catabolic process; is a proteinogenic amino acid catabolic process
